Relations of Homo sapiens MEPE in curated interaction databases, through Pathway Commons

MEPE interacts with ABL1 (IntAct) [PMID 17474147]; CHEK1 (BioGRID) [PMID 19808933]; CRK (IntAct) [PMID 17474147]; FN1 (IntAct/BioGRID) [PMID 28514442, 33961781]; FYN (IntAct) [PMID 17474147]; GRB2 (IntAct) [PMID 17474147]; H1-5 (IntAct/BioGRID) [PMID 30021884]; LRP2 (IntAct/BioGRID) [PMID 28514442, 33961781]; NCK1 (IntAct) [PMID 17474147]; NR3C1 (BioGRID) [PMID 31182584]; PHEX (IntAct) [PMID 15664000]; PIK3R1 (IntAct) [PMID 17474147]; PLCG1 (IntAct) [PMID 17474147]; SRC (IntAct) [PMID 17474147]; TOMM34 (IntAct/BioGRID) [PMID 28514442, 33961781]; ZXDC (IntAct/BioGRID) [PMID 32296183].